# abnormal circulating sodium level

Organism: Mus musculus (genes given as human orthologs)
Source: Harmonizome dataset MPO Gene-Phenotype Associations
Set type: phenotype
Association: gene-phenotype associations from phenotyping studies of knockout mice
Measurement: association by various assays depending on phenotype

any anomaly in the concentration in the blood of sodium, the most plentiful extracellular ion in the body and the principal determinant of extracellular fluid volume (Mammalian Phenotype Ontology, MP_0001776)

Genes (53):
- ACP2 (acid phosphatase 2, lysosomal)
- ACSBG2 (acyl-CoA synthetase bubblegum family member 2)
- ALDH16A1 (aldehyde dehydrogenase 16 family member A1)
- AVPR2 (arginine vasopressin receptor 2)
- BBS4 (Bardet-Biedl syndrome 4)
- BRPF1 (bromodomain and PHD finger containing 1)
- BSND (barttin CLCNK type accessory subunit beta)
- BTK (Bruton tyrosine kinase)
- C1orf198 (chromosome 1 open reading frame 198)
- CACNA1S (calcium voltage-gated channel subunit alpha1 S)
- CBX6 (chromobox 6)
- CD200 (CD200 molecule)
- CLTRN (collectrin, amino acid transport regulator)
- CYP11A1 (cytochrome P450 family 11 subfamily A member 1)
- DBN1 (drebrin 1)
- DDOST (dolichyl-diphosphooligosaccharide--protein glycosyltransferase non-catalytic subunit)
- DNAJC19 (DnaJ heat shock protein family (Hsp40) member C19)
- DNASE2B (deoxyribonuclease 2 beta)
- DUSP4 (dual specificity phosphatase 4)
- FAM53B (family with sequence similarity 53 member B)
- FARSA (phenylalanyl-tRNA synthetase subunit alpha)
- FHL1 (four and a half LIM domains 1)
- GAR1 (GAR1 ribonucleoprotein)
- GNA11 (G protein subunit alpha 11)
- GUCA2B (guanylate cyclase activator 2B)
- HSPA4L (heat shock protein family A (Hsp70) member 4 like)
- KCNJ1 (potassium inwardly rectifying channel subfamily J member 1)
- LOC102723475 (potassium voltage-gated channel subfamily E regulatory subunit 1B)
- MAP3K1 (mitogen-activated protein kinase kinase kinase 1)
- MOCS2 (molybdenum cofactor synthesis 2)
- MTA1 (metastasis associated 1)
- MYO7A (myosin VIIA)
- NACAD (NAC alpha domain containing)
- NEDD4L (NEDD4 like E3 ubiquitin protein ligase)
- NR3C2 (nuclear receptor subfamily 3 group C member 2)
- PER2 (period circadian regulator 2)
- RPE65 (retinoid isomerohydrolase RPE65)
- RXFP2 (relaxin family peptide receptor 2)
- SCNN1B (sodium channel epithelial 1 subunit beta)
- SCNN1G (sodium channel epithelial 1 subunit gamma)
- SIRT2 (sirtuin 2)
- SLC12A1 (solute carrier family 12 member 1)
- SLC26A3 (solute carrier family 26 member 3)
- SLC4A4 (solute carrier family 4 member 4)
- SLC5A2 (solute carrier family 5 member 2)
- SLCO1B3 (solute carrier organic anion transporter family member 1B3)
- SMYD2 (SET and MYND domain containing 2)
- SYTL1 (synaptotagmin like 1)
- TXNIP (thioredoxin interacting protein)
- USH1C (USH1 protein network component harmonin)
- WNK1 (WNK lysine deficient protein kinase 1)
- WTAP (WT1 associated protein)
- WWOX (WW domain containing oxidoreductase)

Link: http://www.informatics.jax.org/searches/Phat.cgi?id=MP:0001776
